GTPase KRas (KRAS)
Therapeutic Target Database, clinical trial target

Gene: KRAS
Synonyms: c-Ki-ras; c-K-ras; RASK2; Ki-Ras; KRAS2; K-Ras 2
Class: Small GTPase
Function: Ras proteins bind GDP/GTP and possess intrinsic GTPase activity. Plays an important role in the regulation of cell proliferation. Plays a role in promoting oncogenic events by inducing transcriptional silencing of tumor suppressor genes (TSGs) in colorectal cancer (CRC) cells in a ZNF304-dependent manner.

Drugs by highest clinical status
Phase 1: AZD4785 (inhibitor); BI 1701963
